Ganglioside GT3 (d18:0/23:0)
Homo sapiens, Harmonizome dataset HMDB Metabolites of Enzymes

Link: http://www.hmdb.ca/metabolites/HMDB12061
Set type: metabolite
Association: protein-metabolite associations by manual literature curation
Measurement: association by literature curation

Genes (39):
- GPAA1 (glycosylphosphatidylinositol anchor attachment 1)
- GLTPD2 (glycolipid transfer protein domain containing 2)
- PIGY (phosphatidylinositol glycan anchor biosynthesis class Y)
- PIGB (phosphatidylinositol glycan anchor biosynthesis class B)
- GBA2 (glucosylceramidase beta 2)
- CD1C (CD1c molecule)
- PLEKHA8 (pleckstrin homology domain containing A8)
- PIGV (phosphatidylinositol glycan anchor biosynthesis class V)
- PIGH (phosphatidylinositol glycan anchor biosynthesis class H)
- B3GNT5 (UDP-GlcNAc:betaGal beta-1,3-N-acetylglucosaminyltransferase 5)
- CD1E (CD1e molecule)
- PIGN (phosphatidylinositol glycan anchor biosynthesis class N)
- GM2A (ganglioside GM2 activator)
- PIGZ (phosphatidylinositol glycan anchor biosynthesis class Z (Gwada blood group))
- PIGT (phosphatidylinositol glycan anchor biosynthesis class T)
- PIGK (phosphatidylinositol glycan anchor biosynthesis class K)
- PIGQ (phosphatidylinositol glycan anchor biosynthesis class Q)
- LBP (lipopolysaccharide binding protein)
- PIGX (phosphatidylinositol glycan anchor biosynthesis class X)
- PIGW (phosphatidylinositol glycan anchor biosynthesis class W)
- CPTP (ceramide-1-phosphate transfer protein)
- PIGO (phosphatidylinositol glycan anchor biosynthesis class O)
- B3GALT5 (beta-1,3-galactosyltransferase 5)
- PLEKHA8P1 (pleckstrin homology domain containing A8 pseudogene 1)
- GLTP (glycolipid transfer protein)
- CD1B (CD1b molecule)
- PIGA (phosphatidylinositol glycan anchor biosynthesis class A)
- PIGP (phosphatidylinositol glycan anchor biosynthesis class P)
- NPC2 (NPC intracellular cholesterol transporter 2)
- CD1A (CD1a molecule)
- PIGF (phosphatidylinositol glycan anchor biosynthesis class F)
- PIGS (phosphatidylinositol glycan anchor biosynthesis class S)
- PIGL (phosphatidylinositol glycan anchor biosynthesis class L)
- PIGM (phosphatidylinositol glycan anchor biosynthesis class M)
- PIGG (phosphatidylinositol glycan anchor biosynthesis class G (EMM blood group))
- GBGT1 (globoside alpha-1,3-N-acetylgalactosaminyltransferase 1 (FORS blood group))
- PIGC (phosphatidylinositol glycan anchor biosynthesis class C)
- CD1D (CD1d molecule)
- PIGU (phosphatidylinositol glycan anchor biosynthesis class U)
